# promethazine

Organism: Homo sapiens
Source: DSigDB
Evidence: approved drug, PubChem bioassay activity

Targets (25):
- SLC6A2 (solute carrier family 6 member 2): IC50 4.238 uM
- HTR2A (5-hydroxytryptamine receptor 2A): IC50 0.023 uM; IC50 0.067 uM
- ADRA1D (adrenoceptor alpha 1D): IC50 0.183 uM
- HTR2C (5-hydroxytryptamine receptor 2C): IC50 0.012 uM
- ATXN2 (ataxin 2): Potency 17.7828 uM
- DRD1 (dopamine receptor D1): IC50 2.744 uM; Potency 10.0 uM
- CHRM4 (cholinergic receptor muscarinic 4): IC50 0.00758 uM
- SIGMAR1 (sigma receptor chaperone 1): IC50 0.287 uM
- CHRM3 (cholinergic receptor muscarinic 3): IC50 0.02 uM
- ADRA2A (adrenoceptor alpha 2A): IC50 0.681 uM
- ADRA2B (adrenoceptor alpha 2B): IC50 0.053 uM
- SLC6A4 (solute carrier family 6 member 4): IC50 4.01 uM; IC50 7.59 uM
- CHRM2 (cholinergic receptor muscarinic 2): IC50 0.035 uM
- HTT (huntingtin): Potency 28.1838 uM
- HRH2 (histamine receptor H2): IC50 1.165 uM
- SLC22A1 (solute carrier family 22 member 1): IC50 35.1 uM
- HTR2B (5-hydroxytryptamine receptor 2B): IC50 0.068 uM
- DRD2 (dopamine receptor D2): IC50 0.1 uM; IC50 0.779 uM
- CBX1 (chromobox 1): Potency 39.8107 uM
- ADRA2C (adrenoceptor alpha 2C): IC50 2.431 uM
- HRH1 (histamine receptor H1): IC50 0.00287 uM; IC50 0.0054 uM
- DRD3 (dopamine receptor D3): IC50 0.559 uM
- CHRM5 (cholinergic receptor muscarinic 5): IC50 0.0046 uM
- CHRM1 (cholinergic receptor muscarinic 1): IC50 0.014 uM
- HTR6 (5-hydroxytryptamine receptor 6): IC50 2.429 uM
